# carpal tunnel syndrome 1

Organism: Rattus norvegicus
Source: Alliance of Genome Resources disease annotations
Evidence codes: IEA electronic annotation

A carpal tunnel syndrome that has material basis in heterozygous mutation in the TTR gene on chromosome 18q12.1.

Associated genes (1):
- Ttr (transthyretin): implicated via orthology, IEA based on TTR (Hsa)

Identifier: DOID:0070466
Synonyms: CTS1
Parent terms: is a autosomal dominant disease; is a carpal tunnel syndrome
